Organism: Caenorhabditis elegans
Source: WormEnrichr library Anatomic Associations WormBase 2018
Set type: genes associated with an anatomical structure

Genes (405):
nlp-27, npr-2, dyf-3, sod-5, amx-1, clhm-1, cng-2, gcy-6, hasp-1, gcy-20, srh-234, qdpr-1, eri-6, srbc-64, snai-1, ins-32, grld-1, gcy-5, srsx-37, gcy-17, tbb-4, ncx-6, gpa-13, srh-220, hlh-29,
cng-3, unc-9, C39D10.5, srd-33, daf-38, npr-1, pnc-1, bas-1, qui-1, gpa-6, unc-47, inx-19, flp-8, ugt-56, nlp-8, daf-1, gpa-10, nhr-79, gpa-2, daf-25, maph-9, ins-22, csk-1, nhr-6, dyf-11,
ceh-19, srp-2, nlp-60, die-1, flp-6, bra-1, gcy-4, ser-5, flp-7, unc-17, lsy-27, che-7, ift-81, cog-1, ncs-1, gpa-9, mapk-15, ttbk-3, ser-6, egl-30, kin-29, che-1, srd-16, crh-1, osm-9,
egl-43, memo-1, nlp-5, flp-10, octr-1, ztf-3, str-3, srh-68, unc-3, nhr-253, trpa-2, nlp-18, plc-1, inx-18, trak-1, gcy-29, nhr-69, ins-26, srh-281, nlp-14, src-1, lsy-2, dop-6, osm-3, che-2,
gcs-1, trx-1, pkc-2, osg-1, kal-1, arrd-4, nssp-62, ins-35, sra-6, flp-4, unc-103, tcl-2, gcy-22, npr-5, ocr-2, trx-2, aha-1, aho-3, arl-6, ins-9, daf-8, gpa-14, syd-9, glb-5, hda-4,
cam-1, vab-1, fozi-1, ttbk-4, ttbk-6, arl-13, nlp-3, gpa-1, ser-1, hen-1, des-2, ins-3, srg-36, unc-42, fkh-8, daf-41, glp-1, dop-5, skn-1, selt-1.1, flp-13, ttx-7, nphp-4, npr-17, sma-6,
Y55D5A.1, nlp-10, mod-5, goa-1, efn-2, dac-1, eat-4, ugt-50, ceh-38, cil-7, tyra-2, srb-6, nlp-6, ins-4, ins-7, frpr-18, gcy-21, dylt-1, srg-37, hlh-10, svh-1, mir-273, cnx-1, str-2, srab-20,
cank-26, dop-3, sgk-1, sri-51, hlh-14, srz-6, ncx-4, srh-139, pitp-1, gpa-5, tbx-2, nas-13, odr-4, mir-1821, flp-15, srh-132, lin-11, cho-1, add-1, sra-9, mls-2, daf-37, pcrg-1, egl-2, srab-12,
che-6, ceh-13, gcy-2, oxy-5, pax-3, cat-4, osm-6, srd-1, zig-1, zig-2, zig-4, clc-6, flp-21, cha-1, acc-2, R102.2, mgl-3, peli-1, zig-3, jbts-14, tba-6, kvs-1, ZK856.14, srz-1, ocr-1,
nhr-83, syg-1, ttx-3, del-3, tmc-1, ops-1, cup-5, unc-36, tub-1, lst-1, srx-43, ntr-1, lys-1, trp-2, EGAP5.1, tph-1, msi-1, nsy-7, ceh-32, rgs-3, ccpp-1, unc-30, gpa-3, pdf-2, nhr-41,
gpc-1, dsc-1, sru-4, gpa-4, pdf-1, snet-1, ver-2, ins-5, C33A12.4, daf-19, egl-4, gcy-27, snf-5, myrf-1, elpc-3, nlp-57, mps-3, spin-3, gpa-15, sptf-1, daf-7, srbc-66, ptb-1, hda-3, dmsr-1,
sox-3, nphp-1, odr-8, mir-124, kpc-1, H03A11.2, nhr-36, trpa-1, srx-47, unc-37, del-4, srh-10, ttbk-5, arr-1, npr-22, gcy-1, sri-14, srx-76, ncx-7, age-1, sre-1, srh-25, daf-2, odr-3, srh-18,
nhr-67, dkf-2, sox-2, srg-47, srh-74, cat-1, vab-15, flp-20, asna-1, coq-8, arrd-17, gon-1, unc-5, gcy-12, tba-9, sid-3, mps-2, ssu-1, nlp-15, lite-1, daf-28, kqt-3, mef-2, flp-22, lgc-53,
olrn-1, dpy-14, sru-38, inx-13, nlp-24, nlp-9, zig-5, gcy-14, srab-14, dyf-2, gtr-1, hlh-2, mab-3, gcy-3, cfi-1, tyra-3, lsy-6, djr-1.2, ncr-1, fut-1, ncam-1, klp-6, ntr-2, ace-3, dcar-1,
wrk-1, pdfr-1, srd-23, grk-2, del-2, top-1, ace-4, nlp-7, lim-6, srg-41, mir-791, gcy-7, pkc-1, flp-25, ins-6, ins-1, K07C11.10, osm-10, nekl-1, sra-39, nlp-1, dop-4, mks-5, dkf-1, gcy-19,
srg-30, slo-2, ida-1, gcy-15, tax-6, mps-1, flp-5, daf-22, gpa-11, cng-1, nhr-50, lin-4, tax-2, npr-18, ceh-36, npr-15, dlc-2, eri-7, srv-11, ser-3, mir-793, srx-44, elpc-1, ets-5, unc-8,
srh-142, lag-2, ceh-14, nphp-2, nssp-63

Set: chemosensory neuron(WBbt:0005837)
